NELFA (negative elongation factor complex member A) (part 5 of 5)
Homo sapiens, GTRD 20.06

Method: at least one ChIP-seq meta-cluster of the factor in the promoter, -1000 to +100 bp from the transcription start site

Bound genes, continued:
ENSG00000261067, RNVU1-28, KDELR2, NUDT16L1, TMED9, MFSD11, FBXL20, NAT14, ARG2, ARL8B, LINC01409, RNF44, MRNIP-DT, MCUB, LCORL, STARD8, ENSG00000249741, AC093512.1, ZBTB12, KIF3B, INTS1, CFAP58-DT, PPIC, NBPF19, KRAS,
SOD2, ENSG00000258072, RPL30, LCA5L, RPL27, SYCP2L, AL121944.1, CCDC82, DYNLL1, CDK11A, PSMA2, SNAPC5, ENSG00000283528, AC026691.1, C5AR2, LRRC37A5P, ATF7, EIF2B5, G3BP1, FBXO31, GPR107, BLCAP, ZNF134, NUDT16L2P, RFESD,
TIGAR, TRAF3, ENSG00000264538, ENSG00000212978, FUT8, CYP20A1, COQ2, PNMA1, MSX2, CCDC174, COX6A1, FBXO8, RNF182, TSSK6, AMER1, UBFD1, QTGAL, DDX17, THEMIS2, EIF6, ZNF655, TMEM123, TBCEL, SELENOF, SAT1,
TAF5, AL449423.1, RAB3IL1, TMEM120A, MAP3K4, CTDSPL, HSD17B6, MRPS10, NIP7, SPATA6, RNGTT, UBL7-DT, BCORL1, SNORD27, AP1G2, PBXIP1, HELZ, MDM2, ZNF429, ASAH2B, FAM174A, SNX30, ZNF709, MPHOSPH10, TAF1,
GPR199P, ROPN1L, AL157904.1, MRPS25, ZNF726, ADO, ZNF628, SNTB2, ARL5B, AP001267.2, RRS1-DT, PCSK6, UBA6, SLC25A29, ATP5MF-PTCD1, ENSG00000272524, CPQ, WDR90, VEZF1, HSD17B11, PTPN1, LYSMD4, LOC105371083, ACTN3, YEATS2,
MIR6781, SPAG7, TIMM13, CLIC1, HMGB1, SLC60A2-DT, MRPS17, MED13L, LOC100130612, ME1, LRRC42, SLC39A6, ZNF670-ZNF695, DAP, EXOC6, PSPH, MT-ND6, PGLS, MAML1, KLHL18, TRAPPC12, NKIRAS2, NCSTN, KDM4A, AQR,
KRTAP5-AS1, CDC42SE2, ENSG00000257355, GXYLT1, HAUS6, INPP5A, TMEM167A, RGL1, PDE6D, RASSF3-AS1, ATG2A, AANAT, CALM2, ACAD9, HSPBAP1, SLC41A3, INTS9, C7orf25, TP73, VSIR, MGME1, E2F3, SPEG, SNORA50C, DRC10,
RNF41, VAMP7, PTPRF, LMBR1, PIK3R4, ADAMTS4, PFKFB4, RTL10, HINT3, AL022157.1, LOC101929270, ALG1L10P, ALG6, TEX10, BIN3, PPM1F, CEBPA, TCTN1, ENSG00000251513, MATN1-AS1, SEPTIN7P2, UPF1, LACTB2-AS1, RC3H1-DT, COG1,
ZBTB44-DT, FLOT1, LOC105274304, ZNF93, INTS10, SNX4, TIMM21, C5orf15, CTSA, VPS35L, BCKDHA, ZNF839, PRKACA, ENSG00000243024, MCFD2, NBPF3, ANKRD33B, NCKIPSD, ENSG00000196605, NDUFC2, ZSCAN29, AC009163.7, PEX12, LOC124900372, PGK1,
LTBP4, CAMSAP2, DONSON, TRIM13, MASTL, H2BC15, PRPF38A, STYXL1, FAM90A1, RRP15, ENSG00000229862, LINC00667, NRG4, DDX39B-AS1, ZBTB33, CEP63, MIR762HG, BECN1, MFF-DT, HLA-A, ZSCAN16-AS1, OGFOD2, KLC4, MIPEP, RBM22,
SRFBP1, MTMR8, HIST1H3B, MTCO3P12, MDH1, DBN1, SNRPB2, MCTS1, SUZ12, PSMG4, BAIAP2-DT, MIS12, N4BP3, NIPSNAP3B, BET1, ENSG00000259843, ENSG00000223725, NUAK2, ARID4B, ZNF529-AS1, LINC02762, PAICS, DIAPH3, DTWD2, SLC35B4,
GABARAPL1, BABAM1, UBXN1, PLEKHF2, ZNF484, HCFC1R1, ZBED8, POC1A, ANKMY1, GTPBP4, FIGNL1, PHC3, NT5C2, TAMALIN, LINC01703, ENSG00000256825, ZFP41, FANCD2, ENSG00000263293, VAC14, DENND5A, TNIP1, NBEAL1, WDR43, DYNLT2B,
JMJD6, FBF1, NEDD1, CANX, MIA2, TMEM158, ZNF76, GLT8D2, HELZ2, DRC9, SOCS1, ARHGAP45, ZNF865, LIG4, SECISBP2, CASP9, RFC4, PPP4R3B-DT, MCM3AP-AS1, NCBP2AS2, SON, NOS3, WASHC2FP, DLGAP5, FAM174A-DT,
VMP1, LINC01124, HMGB2, KMT2C, PSD, U2SURP, Z93241.1, ZSCAN2, UTP14A, NOL10, TKFC, TCF12, SCARNA16, TMPOP2, ATP5MJ, CLYBL, TPP2, SHLD3, OSTM1, STAU2, CBX5, UTP4, GYPE, CSK, ARGLU1,
AC133550.3, PIGG, EDC4, PANK1, DCDC1, IL18R1, GOLGA4, ZNF436, UQCRH, MBNL1, SERPINI1, ENSG00000282995, ALPK1, SLC12A7, ZFAND3, APTR, PSME2, AGPS, AC098934.4, CDK2AP1, KMT5A, PRDX2, STEAP4, ENSG00000267120, LOC100506235,
INTS7, NSMAF, TMC6, CRYBG2, SLU7, PARL, LPAR5, ENSG00000259251, DGAT2, MRPL28, ENSG00000225774, ATP6V0C, BNIP3, SNORD59A, CPPED1, PKLR, PRKD3, DPH6, STAU1, RASL11B, COX15, ZNF174, UBOX5, ENSG00000270177, CYP1B1-AS1,
MTERF2, CTPS1, TASOR2, DUSP1, STN1, HDAC6, PIM1, RHPN1, FZD4-DT, TSPYL4, SRC, BAZ2B-AS1, ATXN7L3B, NPFFR2, OGFR, BRAT1, CDKN2B, ETFB, ELF2, AP1S2, ENSG00000168852, DDX18, ARIH2, AKTIP, ZNF605,
H2BC7, CFAP96, STAG3L3, TMTC4, ASXL2, SH2B2, GNG5, ATXN2-AS, AC067930.1, STK31, KREMEN1, GLOD4, ARL2BP, LINC02987, NDUFB5, AASDHPPT, RTF1, PDXDC2P, AC007663.3, NSFL1C, SENP8, IL13RA1, PPP1R12B, ADGRF3, CSNK1A1,
TRAK1, SAMD4B, DNASE2, ENSG00000272869, ARL4D, TNK2, DDX24, RPS9, SERPINH1, ENSG00000280211, SUPT3H, RNF111, AFG1L, BLOC1S1, COG4, MTDH, ZNF674-AS1, SIAH1, ZNF652, MPHOSPH8, HNRNPA1, LOC105374655, FAM53B, ENSG00000253258, AC020558.1,
LMNB2, CAPN15, GAN, MEMO1, HMGB3P22, ZNF566-AS1, MYDGF, MCM4, ALS2, ZC3H7A, TXLNA, KNSTRN, SHB, SNRPC, EPRS1, CDKN3, BACE2, ENSG00000182912, MIR3667HG, PARP2, NDFIP2-AS1, PHYHIP, YPEL5, RUMY2, DNAJC7,
GATM, FER, CHCHD10, TTLL4, ATF4, SWI5, STXBP3, POLR2F, RPS6KC1, SLC61A1, BTN2A2, ORC6, SFXN2, FBN1-DT, SMOX, MOGS, BMP2K-DT, HELB, USP34-DT, MYL5, ENSG00000181135, TCF4, CALM1, INPP5E, COLGALT1,
SBNO2, BOD1, ENSG00000262001, ATXN7L3-AS1, AMPD2, OR51B5, ENSG00000267110, PARPBP, CSMD1, CFAP299, TOR1AIP1, VPS37A, SIGMAR1, THOC1, PIMREG, TMEM134, SNORD3J, NDUFA5, ENSG00000272980, CWC15, AC144836.1, C6orf62, PTK2B, SGK3, ARHGAP17,
AC092119.3, DSG2, ROR2, RNF114, ENSG00000226043, SMARCD1, PEX1, ENSG00000238123, DNAH8, AL109811.4, MT-TS2, PLPP1, COA5, KRT10, CNOT7, H2AC8, GBA1LP, BPTF, HIVEP1, CDRT15P3, DRG1, SPAG1, RPS25, TTC28-AS1, CWC27,
DNA2, QRSL1, PTPN7, MRPS18B, MRPL14, BDP1, CCNJL, FILIP1L, ENSG00000235159, AC092295.1, ENSG00000246982, ICAM5, CASTOR2, RASAL2, AC022613.2, U2AF2, RPS6, CHD9, ENSG00000279713, ELP4, MAU2, CDK5RAP3, NUDC, SPACA9, CEP57L1,
MFSD2B, ZNF526, PLAGL2, RPS13, EXOSC9, STUB1-DT, MTARC2, NDUFC2-KCTD14, CDKL5, LGALS8, ZNF143, LSM7, RNF32, NAGLU, GNG12, CLCC1, AL596094.1, ADAM11, PLGRKT, FOSL1, KCNAB2, ADPGK, TMX3, HGSNAT, PANK3,
KYAT1, VAMP1, PCBP3, ARFIP1, EPPK1, KDELR3, RFX5, DAPK3, RNF181, ACSL1, SMIM1, E2F4, EGLN2, ZBTB20, LRIF1, UROD, GNA11, AP4E1, CELF1, REX1BD, AC008443.3, ARRDC1-AS1, CAB39, CNIH3, CDIN1,
GLMP, PCYT2, PIH1D2, NFKB2, TMEM63B, ENSG00000260081, NAPB, BTBD3, ZNF680, DCAF16, MIR191, CBX3P2, KRT19, ZNF90, ZNF565, AFG2A, ENSG00000235189, SEPTIN7P9, MICOS10, AL359710.1, LRRC51, DNAJC3-DT, BFSP1, EIF4B, ZFAND5,
GOLPH3, TLE4, PHYH, MAZ, RBM20, H1-9P, ATP5F1D, ZCCHC24, NSD2, HYCC1, WDR87, ENSG00000237004, BLTP3B, GMEB1, MIRLET7IHG, TM7SF2, PQBP1, ZXDC, STAP2, ANKRD40, ENSG00000213888, ZSCAN25, CUL7, AC104564.3, SSR1,
PEA15, AC020978.4, EPM2A, SAV1, PSMA5, ENSG00000268400, RBM26-AS1, CMTM4, CASC11, SLC52A2, WDR1, NIT1, ENSG00000217862, SLC25A36, USP34, TNFSF9, ARMC6, NDRG3, MROH8, MAP4K5, SNHG4, ENSG00000270761, ENSG00000279283, MAN1B1-DT, DLG3,
SNUPN, ENSG00000253853, PAPOLG, VSIG10, RABL2B, LLGL2, LRP10, TTLL1, DDX23, ENSG00000273961, TRAF5, APAF1, HEPH, ENSG00000235058, ZNF33A, RNF19B, DIS3L, PHOSPHO2, DHTKD1, ZNF274, D2HGDH, ASNSD1, PTCD2, ELP6, KAT8,
AHCYL1, PLEKHM1P1, DUSP16, GNA15-DT, LOC100130357, ENSG00000233396, SKA1, TPRKB, DOCK6, NDUFA9, EIF1AX, ENSG00000267282, EXOG, POLR2C, BCL6, RGMB, CHMP1B2P, TRIM45, SRP54, C2orf15, RELL1, CNIH1, TET1, ENSG00000164053, HEXA-AS1,
CHST12, ENSG00000004866, MAD2L2, SLCO1A2, ENSG00000274775, KLF13, DHX30, PTDSS1, AC073508.3, UBAP2, GOLGA1, UBE2I, SLC25A10, RIOK3, BLZF1, KIAA1328, TET2, RSRC2, COL4A6, STX17, NRIP3, NFS1, RFK, FAM174C, HTR7P1,
ALDH3B1, AC017083.1, PROS1, DYNC1LI1, TVP23B, ENSG00000277830, NALF1, TK1, IFTAP, UFSP2, TOR1AIP2, XRCC3, GNPTAB, DYNC1H1, COG3, SLC25A5-AS1, COMMD4, ZNF892, DNAJC1, LOC105369728, IDH3A, TTF1, TEX9, SHMT1, ENSG00000249572,
JPT2, TBK1, INSIG1, PEAK1, ENSG00000260213, ZNF280D, TEX22, CCT5, YPEL1, SNRNP25, RPS10, RSPH14, RGS2, ACYP2, EXD3, SLC25A28, DHDH, ATRAID, UBE2D3, ST8SIA4, AP3B1, FAAP24, AL133551.1, ENSG00000280734, UQCC4,
ZUP1, S100A4, DNAI7, H2AC17, TM9SF4, IGFBP6, ZMAT1, CPEB2-DT, LTAP1, MARS1, NAT10, OBSL1, TXNRD1, CREBRF, SRSF11, AC020910.5, PPARD, ADAT2, CCDC77, UGGT2, PCNP, SAXO1, PRR16, NELFCD, CTNNBL1,
POGK, AC008608.2, PURB, SLC66A2, IER2, ENSG00000259560, EFHC2, ERMP1, LINC02846, FZR1, PPP3CB-AS1, CAV2-DT, AFMID, ANKHD1-EIF4EBP3, ZIC2, PPEF1, CHURC1, RNF170, PMF1, AGRN, ENSG00000253882, SEC22C, AC012313.9, LINC01162, GMNN,
GFPT1, CSGALNACT2-DT, PAGE5, SMPD4P1, AFTPH, USP14, TMEM150A, USB1, AC008764.6, OAZ1, RGP1, EFCAB14, ANKRD13C, ZBTB1, PATZ1, AGPAT2, RIOX1, B4GALT5, CFAP58, ZNF691, ZFR, ISL2, VCPKMT, AC128687.2, CCDC150,
MIR3181, LRP5, AL357078.1, ZSCAN21, ENSG00000279609, RNVU1-2, USP16, ST13, HPF1, COSMOC, PIP5K1B, USP48, ARHGEF9, VKORC1, TMEM161A, SNRNP27, CCDC102B, UNC13D, RAB10, AL023803.3, TBL3, ERN1, PRMT5, NME4, GTF2I,
EID2B, SETX, TTC33, VMA21, SEPTIN5, PLIN3, SLC39A1, ELMOD3, AC012306.2, PATL1, TAF1A-AS1, GUSB, ENSG00000277524, GM2A, RNU4-1, CARMIL3, WASHC2C, XPNPEP3, GOLM2, MGAT1, SMIM30, HSPBP1, PPP1R21, GGA1, RFT1,
TXNDC9, PCNA, DVL3, ENSG00000166848, LINC01287, ZSWIM6, VIPAS39, ENSG00000273015, MIR378D2HG, RNVU1-19, PDE3A, ITFG1, HCG15, CDC42BPB, STAT3, AC137590.2, AC010761.2, FERMT3, SFR1, ZNF684, H2AC20, HCG20, SEC31A, ALG9, MRAS,
ZNF639, KLF2-DT, CSTB, NF1, YAE1-DT, ALG8, AC106028.2, MTERF4, MACROH2A1, PAX8, POLDIP3, ENSG00000272459, CTDNEP1, SLF1, BCAP29, PLAGL1, TUBG1, SNORA13, RPAIN, EIF2B2, MTG1, ST6GAL1, CYB5R5, COPS4, ADM,
LIN7B, SYT11, TYSND1, FAM187A, GPR176-DT, GMFB, FADD, WNK1, MVD, DLGAP4-AS1, ABCC1, PPP2R2A, AC004522.3, THADA, OAT, PAGE1, OPA1, SRGAP2, H2AZ2, CENPO, GFPT2, RAB5A, TFDP2, PTGES3, MRPL13,
NUBP2, TIMM23, NKAP, COPB2, ENSG00000151327, TENT4B, BRD1, EIF3I, LEO1, TP53TG1, RAD17, H2AC21, LPCAT1, RNF216P1, IZUMO4, ERO1A, MCM7, LINC02983, ANKRD36, EIF2AK4, SLC27A5, ABCB7, TTC3, AC064801.1, SIM2,
ARHGAP22, PTPN9, RTF2, PSMD1, EIF2D, MTMR12, PLEKHO2, RABAC1, UNC119B, MBD3L1, NDUFAF5, NPW, AC106744.1, ATP1A1, ABITRAM, ENSG00000259826, AC008875.1, RFX3, XRCC2, ISCA2, ADH5, ZNF169, KIFC3, RALY, UBE3C,
CTSL, TRMT61A, ANKRD17-DT, TAFA2, TSKU-AS1, SMC4, RMDN3, WDR41, NLGN2, VWA8-AS1, ZNF286B, ENSG00000237643, GTF3C4, ITK, ACAP3, ENSG00000261147, ZMIZ2, FHIP2A, SZRD1, TRIB1, DSE, ZNF311, KATNBL1, PABIR3, ENSG00000253320,
TBC1D1, WNT5B, ENSG00000233236, CLK1, ENSG00000259685, ENSG00000246323, UBE2E1, NCS1, ACTR1B, SUPT6H, DLD, MYO1C, HOOK3, H4C3, L3MBTL2, DAB2, LOC124904631, CNBP, GRPEL1, JAK1, ITSN1, NR2C2, CLTB, POLR3H, TIGD5,
XPOT, DNAJC8, USP30, ENSG00000259522, UPF2, MAP1LC3B, PUS1, HMMR, DPH2, GLUD2, ABHD2, TAF2, PECR, SPMIP8, SYMPK, BBOF1, MIR933, TM9SF1, NDUFAF3, TMEM59, GDAP1, PINX1, MTREX, COMMD9, ZKSCAN2,
ELAVL1, ENSG00000257252, ENSG00000258384, H1-3, ATP5F1B, SHARPIN, HNMT, HEYL, ZNF195, FAM86DP, EIF4A1, ENSG00000253669, PRKCH, BCL2L1, SLC9B1, NFE4, SYNRG, F11R, UAP1, BICRA-AS2, ENSG00000197182, BX255925.1, TMX4, AC008735.2, AK6,
ZNF652-AS1, SUCLG1, ACSL3, ZNF511, ALG1, EFNA4-EFNA3, TICAM2, TMEM70, UBE2B, AC090115.1, PUF60, SNAPC2, VAPA, ENSG00000238290, PML, KYAT3, RAP2B, ENSG00000283590, ENSG00000277511, PSMD10, PEX26, SRSF3, MTM1, ENSG00000245904, MARCHF3,
ENSG00000273154, PPP1R18, ULBP3, FGF14-AS2, PKP2, ABTB1, HYCC2, FAHD2A, YAP1-DT, RNFT1, FRAT1, AL732314.6, AC005332.1, MUS81, RBFA, PHAX, ATP8B3, LSM14A, ASF1B, ATXN7L2, ZNF622, PHYKPL, IDH1-AS1, AC110769.2, ENSG00000259349,
COL4A5, GYPB, AC083880.1, CLN3, CCT2, ZNF121, STX4, QNG1, ENSG00000261459, PLEKHH1, SGSH, TMEM9B, NEURL2, ENSG00000266673, ENSG00000257512, CA5BP1, TNFRSF10B, AC024651.2, NICN1, NOP58, FCSK, SRP68, QDPR, ZNF24, MIR4727,
F8, CCDC157, SREK1IP1, ZNF563, ATP6AP1, FOXL1, ENSG00000261420, DGUOK-AS1, MAGEH1, MYL12-AS1, IQCH-AS1, PIP5K1A, AC092143.2, CRACR2A, ITGA7, TRAF3IP2-AS1, LINC01090, NFAT5, SERPINB9, ADGRE5, KIF4A, ANKRD49, SLC71A3P, PRAME-AS, ZNF10,
ATP6V1F, SGSM2, TRIM52, PARD3, SEC23A, DNAJC27-AS1, ENSG00000278334, ISY1-RAB43, HELLS, TTC41P, NMNAT1, ZNF215, SEPTIN11, SCARB1, PRR11, INTS6L, SPTA1, VPS13B, ENSG00000257718, LRRC8C-DT, DCAF10, ZNF296, SPG11, AGFG1, C4orf33,
ZSCAN30, CCAR1, NGDN, ARV1, NPHP3-ACAD11, BAIAP3, ZNF324, TAL1, GLO1, ENSG00000227036, TAF1B, RPS21, MIR4536-1, SMARCA2, PSMC3, KCMF1, RPL13P5, AL160313.1, GYG1, RN7SKP114, RNPC3-DT, AC103724.3, MLST8, AL137802.2, MBLAC2,
PELI3, ENSG00000272693, HIPK2, RRP12, TMEM185A, IRGQ, TMEM25, TYW1, R3HCC1L, SREK1, POLR1C, PKN3, POLL, GTF2H2C, FITM2, ADGRB3, C19orf81, SPINK4, DCUN1D2, SMIM14, TRIM38, SLC5A6, NAGPA-AS1, SCAMP4, FSAF1,
TNFAIP8, FAM184A, MINCR, TMEM79, NFKBIB, MMP11, RPL24, ENSG00000272894, RUSF1-DT, SCFD2, AL031432.3, PCGF2, PPP5D1P, LBHD1, AC017083.2, ZBTB11-AS1, ECE1, FADS3, FOCAD, SNORD42B, ENSG00000268230, AC026770.1, NFU1, ICAM3, CSRP1,
ZHX1, UBE2N, GNS, RPH3AL, PDP1, USP19, TAF12, CEMP1, EBAG9, ARPC1B, STAG1, MRPL19, CYP51A1-AS1, MYCBP, BBS4, UBE2D1, PTAR1, ATP6V1D, CALM3, AC011498.1, YES1, POLR3F, RFC2, NF2, ENSG00000260101,
RNU1-1, C1orf174, PIN4, ZNF70, BZW1-AS1, AL360268.1, RESF1, ENSG00000259164, MRPS30, STAG2, SZT2, RPS6KL1, PJA2, MMP24OS, ZFP69, CCND2, AC051619.8, SLC35F6, APLNR, SLC35D2, AL138831.1, NOD1, POLD3, RSPH3, CSAG4,
THAP6, SCMH1, AC134682.1, ROCK1, VKORC1L1, DLG5, ATAD1, MMUT, ZNF529, ZCCHC9, TUT1, MYO1D, SAMSN1-AS1, MRPL22, DPH5, SUGT1-DT, ENSG00000156273, ZMYND11, N4BP1, FZD7, METTL23, ENSG00000271119, SIPA1, NCR3LG1, FADS1,
RPL36A-HNRNPH2, ENSG00000261717, ZCWPW2, BTRC, LAMB2, STRAP, TAF4B, DNAJC3, MIR3178, GDPD1, ANXA7, DNAAF10, YAF2, DUSP5, ASPM, ADAR, CHKB-DT, ZFYVE1, MICAL3, TMEM53, SLC25A11, SH3BP2, FBXO21, OSBPL3, C18orf54,
CHERP, ENSG00000267422, C1RL, EDRF1, WDR19, NLRX1, MGA, CTCF, HSD17B1-AS1, EBLN3P, STAG3L1, ACACA, BEND6, CARD8, ARPP19, SPRYD3, AC044849.1, COPS5, TONSL, RTTN, ENSG00000229947, PPHLN1, PIK3CA, LCA5, MGMT,
CDCP1, CSAD, UBALD2, GALNT1, DDX19A-DT, DSCC1, TNRC6A, ARHGAP28, PPP1R15B, KCTD21, RBM43, THOC7, LRPAP1, CNTRL, SUGCT, MRM1, E2F7, CACNB1, PHLDB2, AKIRIN1, ZFTA, LINC02864, MON1A, CNOT8, FAM120A,
FAM110A, CNNM4, AL162386.2, ZNF615, RAB2A, ENSG00000269590, LDLRAP1, CBLB, MT-ND5, VPS11, PHC1, ENSG00000245552, CCDC88A, GABPB1, SLC38A7, ZNF875, NADK2, CD2AP, LAMA5, FKBP3, PEX13, TSPAN6, C2CD2L, ANGPT1, CHPT1,
STX18, ALKBH8, RNF40, AC114956.1, ACTL6A, RRN3, HMGCL, ZNF101, TUBB, ENSG00000231770, ATF3, RUBCN, ENSG00000279584, PHACTR1, LOC101926907, MICU2, GATA2, RUSC1, GNRHR2, FBXL5, LOC101930100, HCLS1, LOC105371062, CCDC78, GPATCH4,
AC004946.1, RITA1, RBM33, SCO2, ZNF575, GMCL1, EIF4G2, ENSG00000203546, AC078929.1, PSEN1, AP001160.3, MIR4258, SNRPD1, GIN1, PSMG1, CPED1, LOC124902453, IER5L, TPST2, CCR5AS, ADK, NAE1, TLCD4, SPIRE2, ENSG00000266933,
CTNNBIP1, IK, FLYWCH1, GMDS, REV3L, ENSG00000267383, FURIN, ZFP1, RBM15B, PHGDH, PLAU, SMG1P1, LNCMB1, ZNF211, CHMP4C, WIZ, CPEB2, NCK1-DT, AD000671.3, ZBTB47, NUP205, ZNF598, ENSG00000225675, RPL7L1, KCNQ4,
TEAD1, DNAJC2, GTF3C2-AS2, RBBP8, AC009133.4, HAS3, IRAK1, ZNF48, PDCD6IP, IMPA1, FHIP2B, AC008572.1, TSPYL6, EIF3J-DT, GABPA, AL356441.1, MAP3K1, CCDC106, ZBED1, ENSG00000272677, DIS3L-AS1, TMEM245, ENSG00000273179, TMEM97, IL27RA,
FHL2, VEGFA, CDC42EP1, LZTS2, IQCC, TMOD1, BCL9L, CYP1B1, LONRF3, ZNF691-DT, ENSG00000277324, NKAPD1, RAPGEF4, FTO, HACD2, NDUFB11, USP40, NADSYN1, ZMYM1, PRANCR, MKRN2, GUSBP5, ENSG00000258999, RNASEH2A, SEC24B-AS1,
KRT8P12, SVIL-AS1, PLK3, ITFG2, FAM138E, CAPZA2, KDM8, RASGEF1A, HSD17B12, RPL38, CFD, CSTF2, TRIM11, LAMTOR4, GBX2, RRM1, AC104389.5, RTCA, LINC00652, PAK1, BTNL9, ATP6V0D1, ENSG00000258376, BAX, PRMT2IP,
PARP6, LINC00879, TSACC, ATAD5, CNIH4, ACER2, ENSG00000265818, ZNF821, MIR3190, RAB8B, THUMPD3, ENSG00000267265, TAF1C, CLIC2, TGFBR3, MIR193BHG, CHKA, MAGEA1, FAM86B3P, ST6GALNAC4, PTPN12, RN7SKP175, TOPBP1, ECSIT, TMEM108,
MIDEAS-AS1, GET3, ENSG00000283563, ITGAE, CNGA4, AL161937.1, GEMIN5, RAD51-AS1, GNA12, ZMYM2, FBRS, LOC124902280, SSBP4, SLC35C1, E2F5, AC099811.5, ENSG00000224311, DHRS4, CATSPER2P1, TRIM39, NOP14, MAP1A, NDUFB3, ZRANB3, RORA-AS1,
ZNF775, SBNO1, TSSC4, FBXW11, TOX4, PPP1R37, GEMIN4, NARF-AS2, ABCF1, CEP128, GBA2, C21orf91, NDUFA6, DNMT3A, TPT1, ATF7IP2, CDKAL1, ENSG00000253618, CBLN3, GDA, LINC00898, TRIM41, ODAD3, LINC00473, ZBTB48,
C16orf86, HMCES, TSN, ENSG00000266364, LOC646548, INTU, KIAA0825, SNRNP70, KIF23-AS1, CCDC33, ENSG00000233058, TMSB10, TOMM5, DHX34, PLAUR, SEPHS2, RUSF1, ELL, DLST, MTFR2, FKBP2, PARP14, BORCS5, INKA1, CD83,
TBC1D22B, LIN28B, KTN1-AS1, ZNF460, SSR4P1, UBE3A, ST20, CETN3-AS1, ZFP62, SAP30, ZNF585B, NFE2L1, TTC8, NOXO1, GGH, PRMT7, FBRSL1, SPAG5, ANKHD1-DT, CMBL, RPL23A, PPP1R13B, PPP1CA, ENSG00000275359, MTG2,
OGT, ADA, PIM3, EPM2AIP1, LINC00958, PTP4A1, SFN, AMDHD2, MAP3K6, CLUL1, PRMT6, SHOX2, GAL, ZNF613, SYNC, AZI2, CTBS, CGAS, PIGW, DGCR6L, LATS2, IKBIP, ID2-AS1, SAXO2, FGF2,
QKI, ENSG00000261886, EFNA1, ZNF738, KCTD10, SLC16A3, STARD10, SET, NFATC1, CACYBP, KLHL20, FBXL16, SUCLA2-AS1, ENSG00000203709, MORN2, ENSG00000275559, KCTD18, TMEM143, TRDMT1, MINDY2, GAA, DMTF1, KIF5A, ALMS1, RABGAP1L,
UQCC6, DUSP8, SNF8, PDSS2, AC121338.2, ZNF184, AC026202.2, SMARCAD1, ITGB3BP, TGDS, SELENOP, SH3BP1, AL109614.1, DNAJC14, POP1, AL031710.2, FAM241A, ENSG00000148362, HSPA5, CDIPTOSP, MRPS24, DOP1A, PMAIP1, NR1H2, PCMT1,
GRHPR, NDUFAF6, ZW10, TXNL4A, NRBP2, ZNF818P, LRRC23, SH2B3, VPS53, EIF3E, MSH5, RBMX2, LTBP3, SCML2, KRR1, TMEM120B, CCNK, MTRFR, FBXO28, TOGARAM1, ZNF271P, CDC42BPG, GNPAT, ZWILCH, CRELD1,
IRX5, ENSG00000255507, PRR4, SCN9A, ATXN1L, TAF4, ENSG00000273998, ENSG00000223478, ENSG00000268364, ZNF440, AHSA1, MAPRE3, RABL3, DHX37, AC013565.3, ODAD1, RCAN1, BPNT1, ZNF564, IFNAR2, SREBF2, ETS2, QRICH1, UBB, TTC5,
TLK2, TMEM186, ADAP2, CYBC1, DCTN6, CHFR, PORCN, DLAT, ENSG00000215023, ENSG00000225975, LYRM1, TIRAP, MACIR, NBPF25P, MAPK9-DT, ENSG00000214189, KLF11, NSUN2, ZNF213, SLC35B3, ACOT13, PIGP, BOLA1, BUD23, NAXD,
TDRKH, SLK, PANK1-AS1, ABHD12, NAP1L1, GCK, ENSG00000277072, CCT6B, MTERF1, ENSG00000264187, TPM2, ENSG00000260565, TMEM43, EFNA4, EXTL3, MIR2113HG, SNX19, MCCC1, PIK3CA-DT, PCID2, PPP2R1B, ENSG00000256206, TRAF7, WAS, PLK5,
REXO2, ISYNA1, SPAG9, COX17, CLPTM1L, GALT, FKTN-AS1, DUSP4, MAGEC2, HCG25, TMEM164, ATXN2L, SUMO1, H2AZ2-DT, METTL16, HEATR6, ENSG00000255508, FRG1HP, CRAMP1, ENSG00000269026, MORN1, WNK2, NLRP2, LOC124903931, MFSD1,
FBXO44, ENSG00000272523, DMAC2L, AFDN, ENSG00000279422, TRMT2A, UBTD1, PHF20, MANF, ZFAS1, AC005523.1, CHKB, RWDD3, SNHG32, MPDZ, UCK2, PRPSAP1, ENSG00000242073, GET1, MT-ND2, MKLN1-AS, GPR155, WEE2-AS1, VPS41, RASD2,
PAN3, LMTK2, SMIM2-AS1, SPO11, KLHL29, ENSG00000257135, MRE11, NDST2, ITPK1, PCNX4-DT, SP2, ENSG00000260778, CSTF2T, AC005618.1, PPIL4, WBP1, ATE1, MVK, ALG2, DERL1, ENSG00000235354, UFD1, ENSG00000272086, CR559946.1, ZNF441,
DENND1A, UNC45A, NAF1, HMBOX1, PBX4, UFC1, CKAP2-DT, PPP2R5A, CRTC3, LOC100652758, TEC, DHX57, ANAPC10, FAS, ENSG00000250299, ENSG00000271380, PPIA, AP000474.1, HAPSTR1, CIAO1, FCHSD2, PRELID3B, CFAP43, TIMM17B, NDUFB8,
CEBPZ, CRTC3-AS1, YARS2, STAT4-AS1, ARMC8, AL121906.1, TPI1P2, DCAF6, CLN6, NFXL1, GALNT11, AL033528.2, SCARNA13, ZNF426, HDAC1, EFNB2, ATP5F1A, HOXB9, AP000892.1, PPM1A, RILPL2, PNMT, SCAND1, NOC4L, CNDP2,
ZNF555, AC004839.2, LTO1, LINC02693, PEX3, ZNF837, DTD1, ENSG00000167807, PFDN2, EIF4A2, IGSF3, FOXK2, NANS, SH3GL3, KIF22, SDHAP4, RTN4IP1, ENSG00000226200, MIR6853, ASB7, ZFP36, TEPSIN, USP10, ENTPD5, SLC25A12,
ARHGAP19, ENSG00000268186, NFYA, ABL2, EGF, Metazoa_SRP, LOC124907725, ZNF253, A1BG, AL353803.4, ENSG00000282907, SCLT1, SMARCA4, SART1, CLTA, C12orf57, TRIM37, ENSG00000260404, ZNF767P, ENSG00000274922, FBXO22, FARSA, DYNC1LI2, LSM1, CLNS1A,
MEA1, ARL2-SNX15, AC068724.1, DDX19A, ZNF638, FAM221B, SAMD13, ZC3H12A, ENSG00000225446, ASB8, ATL3, ENSG00000279539, FZD4, RPL39L, AFF4-DT, ACTR2, SEMA3F, CLPB, UPF3A, TRIT1, RIOK1, L3HYPDH, MED25, UBQLN4, ELK1,
NEURL4, NUP85, DYNC1LI2-DT, ZHX1-C8orf76, ECHDC3, BBS10, CDCA8, ENSG00000272162, PPP1CB, LOC124904039, MRPS31P5, FBXL19, ENSG00000197943, TFAP2A, LYSMD1, ENSG00000255145, ENSG00000259425, BIRC3, ENSG00000237021, DCAF8, ENSG00000273674, LOC101927993, ZNF428, PAXIP1, NCDN,
HEATR3, PITRM1, FIRRE, LONP2, POLR1G, PIGO-AS1, ZNF300, ELOVL5, ZNF746, LY6E, HLCS, EOLA1, SCAMP1, CNBD2, DDX3X, ABHD18, PIGF, RAB29, KCTD6, S1PR2, ZNF561-AS1, ENSG00000270604, POLR3G, MECOM, ADAT1,
YWHAB, COL12A1, CDYL, ACADVL, RP2, CHMP4A, PTPN4, ZNF321P, DGUOK, ZNF562, ACYP1, EXOC3L2, TPP1, HDHD2, PIH1D1, WDR44, LAMTOR5, ANKRD20A11P, GALK2, CCNL2, ILF2, CHMP7, TOMM40L, WDR33, YLPM1,
ZNF281, TRIM46, SDHA, PHF8, LOC124904695, AKT2, SNW1, MBD4, ZNF616, TFAM, KIF2C, NHLRC2, STX6, ENSG00000261485, RBM47, TMEM14B, TM4SF1, RAD54L, METTL8, C1QBP, TIMM8A, IDS, BRD9, ENSG00000226419, PRRG2,
AL162582.1, RAB11FIP2, TM2D2, FNIP2, MRPL18, EIF3M, LSM2, ENSG00000223653, PHF13, DNAJA2-DT, IFNGR1, RPL15, BRCA1, ENSG00000226853, METTL17, SELENOK, ENKUR, RNU6-1055P, RNF130, AC005229.4, ATP7A, BSCL2, MLF2, MTAP, BCKDHB,
RGL2, AC006449.6, FAM171A2, UBE2V2, ZFP69B, CSRP1-AS1, LOC100289230, NAMPT, ARL6IP1, FBXO34-AS1, PPM1N, RAB11B-AS1, C1GALT1C1L, PCK1, DANCR, RNF207, RRP1B, CUTA, TRMT112, ENSG00000271220, ENSG00000255872, IFNAR1, AL645941.1, MS4A13, PELP1,
TMEM38A, PARN, MIR320A, MTHFD2L, STK17B, CCDC9B, WDR20, RPS4XP16, CAPN7, SIL1, ZNF22-AS1, ATP6V1E2, MAP2K3, TTI1, ZYG11B, APBA3, LINC00383, CNOT6, SLC36A4, ENSG00000176700, LRCH1, PHLPP1, PEX19, GDI2, RICTOR,
TSPYL2, GGA3, SLC4A7, EPB41L2, SH2D7, CDPF1, STT3B, TXNRD3, TRAPPC14, LONP1, APTX, MNS1, SPN, ENSG00000229388, ENSG00000255121, ZNF266, PTPN14, SQLE-DT, PRRT1, CPB2-AS1, FALEC, LDHB, TAF11, ZBTB5, GLUD1P3,
CTIF, SHPK, TMEM91, ZNF142, NTAN1, DNAL4, SNORD101, ZDHHC6, TMSB4X, AFG3L2, COPS6, ENSG00000279901, SPTBN1, ENSG00000279673, PLCL1, LNCOC1, HSPB8, CEP192, MFN2, APOLD1, PAFAH1B3, ENSG00000144455, EXOSC1, MIR548AU, DHX8,
NEMF, NKRF, ENSG00000064489, CMC2, NFIA, CSNK1G1, BRIP1, CCDC22, DLG4, SEC61A2, RNASET2, ENSG00000279126, FGGY, FRMD4A, ENSG00000235910, SLC31A1, CHAF1B, POLN, ENSG00000119812, RBM12, MIR4466, AL133372.2, ATR, PARP3, AC009133.2,
USP51, GNB4, SCARNA17, E2F2, NDC80, UCKL1, ZNF433-AS1, ENSG00000274798, DGCR8, FBXO34, ATG5, ADAMTS14, RBM33-DT, VAV2, ITPRID2, NDN, TLE2, H2AC16, HAX1, NUMBL, RNASEH1, CLOCK, ENSG00000204685, VGLL4, SBNO1-AS1,
GNG7, PIGS, Vault-3, AP001269.4, TATDN1, ENSG00000260669, GPHRB, DNAAF4, MRPS9, SEMA4C, HDAC8, SF3B4, SUMO2, SMC1A, DBR1, ENSG00000234629, LINC00355, DEPDC1B, ZNF347, ASL, RPL4, CBFA2T2, ITSN2, GABPB2, LINC01270,
WASH3P, ATP6V1A, ZNF506, BCRP8, DARS1-AS1, FAM228B, PSMA3-AS1, CTNNA1, C12orf43, CDR2-DT, COPS7B, ENSG00000273596, KDSR, RNF139, LMAN2, LARP1B, PGAM1, POLR3B, PSMD14-DT, ZNF232-AS1, ARSD, CISD2, FOXRED2, ALDH7A1, ENSG00000283635,
ENSG00000277782, WDR91, TAGLN2, DRAM1, DIDO1, CIAPIN1, AP1B1, GCN1, SUGP1, DDIT3, ENSG00000258457, PLA2G15, AC055811.3, TOMM7, NOSTRIN, ENSG00000230084, WAPL-DT, PIP5KL1, ENSG00000258529, NGRN, AL031665.2, SOHLH2, OTUD1, ATP5F1E, TUBD1,
GTF2H1, DNAJB5, MYCBP2, AC135178.4, MCM3, FAM151B, THRA, SEC14L1, CPOX, ENSG00000261242, MGRN1, PMS2, PPP6R2, LIG1, RNVU1-4, DDX27, ARMC9, SLC40A1, CPSF3, DNASE1L1, ARC, CNOT2, PLEKHM2, SUPT4H1, FAM78A,
DNAJB5-DT, ARK2N, SETDB1, DCLRE1A, ZDHHC16, CES2, ENSG00000240790, STAG1-DT, HNRNPM, ENSG00000247317, BRCA2, SAPCD2, PDE7B, DDI2, BNIP1, IGFBP3, NEDD4, GTF2A2, CNTD1, LOC105372430, DYRK3-AS1, ADRM1, ENSG00000267321, PCDH12, C19orf47,
ENSG00000225981, DAG1, GSTK1, CHID1, MED20, MELTF-AS1, SFPQ, OGFOD1, TMEM123-DT, E4F1, PEX2, ENSG00000279491, RHPN1-AS1, ENSG00000230555, TATDN3, ZNF550, RAB4B, DNAJC25, SEM1, RPL23AP79, STRADB, FAM89A, FBXW7, CHD4
